Synpolydactyly type 1
Homo sapiens, Orphanet rare diseases and associated genes

Identifier: ORPHA:295195
Parent terms: is a Syndactyly type 2

Associated genes (1):
- HOXD13 (homeobox D13): disease-causing germline mutation(s), PMID:22448207
